Disease: erythrokeratodermia variabilis et progressiva 2
Species: Homo sapiens
Database: GenCC gene-disease validity submissions
Identifier: MONDO:0033012

Genes (1):
- GJB4 (gap junction protein beta 4): limited (autosomal recessive, Ambry Genetics); strong (autosomal dominant, Genomics England PanelApp); strong (autosomal dominant, Labcorp Genetics (formerly Invitae)) PMID:12648223 PMID:19291775; strong (autosomal dominant, PanelApp Australia) PMID:11017804 PMID:12648223
